Organism: Homo sapiens
Source: ChIP-Atlas target genes
Method: ChIP-seq peaks within 1 kb of the transcription start site, averaged over public experiments; at most 1,000 genes are listed

Genes ranked by mean peak score (1000):
XKR7 NPAS4 IQSEC3 RBM42 CWC25 SSNA1 ANAPC2 GLRA1 CCDC86 TBL3 FANCD2 CELSR3 NOC4L DDX51 TRMT44 ACOX3 TMEM208 FBXL9P FAM149B1 ECD HTR5A AP2B1 MRM3 GLOD4 IPO11
NUP153 MTRNR2L2 L1CAM MRPL55 CCDC59 RPS6KB2 TRMT61B HAUS5 MAGOHB ATXN1L GPRC5B BDP1 PPARD RAB37 OXNAD1 DPH3 GTF2H3 EIF2B1 RNF166 CTU2 RRM1 AASDH SNAP25 ABT1 MAGOH
DUS2 DDX28 LDAH ADPGK PHF7 BAP1 COPS8 MMUT FCF1 CENPQ AREL1 TRIAP1 TTC1 CCNA2 RANBP2 NUP214 NOP9 DHRS1 RTF2 RPL9 LIAS CPLX2 SF3B5 RLF BET1
MAP3K7 ZNF23 MTRNR2L8 ZNF721 PIGG POMZP3 CCR7 QTRT2 CCDC191 COMMD1 CCT4 TFPT PRPF31 MTHFSD APTX SPHK2 RPL18 PPIG BARHL1 FIGLA EMC4 MED27 IRF9 MED6 CDKL4
C1D SLC35E1 CENPW CD8A FBXW9 MBIP SSU72 PPIL4 NOL10 KPTN CPNE5 THUMPD1 SAP30BP RECQL5 NPHP1 NDC80 METTL4 DHX8 ZNF26 RAD18 MED9 MRPL2 KLC4 TMEM230 RPL6
PTPN11 ADAR NHLRC1 DHDDS ZNF268 WFDC3 DNTTIP1 C8orf33 AP5S1 UQCC4 CHMP1B NAF1 DDX19A RPS8 IDH3B ZNF843 CHGB AIRIM GHITM NDUFA10 SNRPB2 AHCY KIF15 KIAA1143 EPHA10
ZNF501 CLPB SLC39A3 ZFPL1 TPR PINX1 ODR4 CDCA5 ZNG1A NPPB SNF8 SF3B6 FAM228B RNPS1 CST9 SDCBP2 NUP42 ORMDL3 RNF139 RANBP6 CMTR1 FBXW7 TUBGCP6 NGDN UBE4A
PPP2R3B ANKRD36B PUM3 STEEP1 TRUB1 BRCA1 RFC1 DYNLT2 ERMARD WDR4 LHFPL5 ZNF426 TCTN3 TRMT10C SPTLC1 SLC71A2 SETD3 CCNK TAF11 FASTKD4 SRSF11 LRRC40 CEACAM1 SLC35F5 LRRC59
CCDC83 STK16 GLB1L ATP5MC2 ZNF133 DEF6 SRRD NUFIP1 HPS4 GPALPP1 NAT10 MAPKAPK5 LY6G5C POLR1H PELP1 NFX1 CCNL1 MED20 BYSL HINT3 TMEM183A BRMS1 CATSPERG RNASEH1 LPIN3
HSD17B14 ZNRD2 PABIR1 CWF19L1 STAT3 EDC3 SIK2 ZNG1B KCNE1 RAMP1 EXOSC9 WDR53 UBR4 FBXO45 CDK11A ANKRD2 NDUFV1 VGF DNTTIP2 CCDC124 FITM2 CD300LG TRMT5 SNRPC SLC38A6
THOC1 CFAP410 AOC2 C12orf43 PDE4A RAB5IF PTK6 CHRNB2 ATG16L1 GDAP1L1 ACAD9 ABCF2 TOMM6 CHMP4A SCFD2 ERCC5 TRIM52 NRSN1 PPWD1 FDXACB1 ERLIN2 CENPK CFAP68 CYCS NCAPH2
LMF2 POLR2K WDR74 POLR1F TTI1 SCGN RPRD1B MRPL21 IGHMBP2 PKN2 CDIP1 UPK2 NUP155 PGBD4 EMC7 WHR1 DXO RPL23 PEX10 NFAM1 PSMB2 PRPF6 S100A8 ZNF576 RPEL1
IRGQ PRPF4 CDC26 TM9SF4 NUP133 RGPD2 RGPD1 GNAI2 RALGAPA1 WASHC5 NSMCE2 DIP2B HES3 CENPA TMEM181 SKIC2 NELFE ZNF2 RET TMC7 ZNF593 CCP110 C1orf232 GTF3C2 ACSS2
IFT38 CNOT1 DHX40 CASP8 ZNG1F ZNG1E ZNG1C HSD3B7 CHMP4B VWC2L SLC12A5 NDUFAF1 DDX18 PLCB1 LRRC57 HAUS2 SMPD4 MZT2B SLC71A3P MRPL4 AOPEP THAP4 ATG4B RMDN3 OGDH
RRP1 PTPRN PRND TMCC2 SPTY2D1 CSTF1 AURKA ATRIP OGDHL CYB5R4 NPDC1 MAPK8IP2 PEF1 RNF43 NDUFB6 TREX1 TBC1D22A PHF5A ACO2 PRICKLE4 FRS3 PAFAH2 CCAR2 XAB2 TUFM
SH2B1 EXOC6B SCN3A ANK1 TBP PWP1 PSMB1 MUL1 FMNL3 METTL1 EEF1AKMT3 LANCL2 ARRDC2 KCNK12 ANKRD62 MFN2 SECISBP2 INTS12 GSTCD FAF1 WDR75 SRRM3 PISD CHGA VPS37A
NES ILRUN CNOT7 UTP15 PDZD9 ANKRA2 RABL3 GTF2E1 NOLC1 CEP70 B9D1 ZC3H3 PCNA CDS2 NTSR2 CAAP1 SPRYD4 RBM18 MRRF N4BP1 TFIP11 LONP2 ABCC11 RPL24 ANKRD17
SLC12A9 RRP1B HSF2BP RPUSD2 ZC3H13 TMTC4 SST SPATA20 FBXL18 TMUB2 GTPBP10 GRIK4 SNRPE ANAPC10 ABCE1 MRO GPR142 NCBP2AS2 NCBP2 VPS4B UNC80 C20orf203 MDP1 GRM1 PIK3R4
ZNF614 ZNF778 POM121L2 EIF3C MTRNR2L9 AHCYL1 FBXW2 BRMS1L BCL2L2-PABPN1 BCL2L2 SLC35B1 FDXR MDN1 ATAD3B ZGRF1 LARP7 PFAS PDIA6 CCDC92B NOP58 SRPRA ATG5 FLRT3 ZBED8L MIA3
ZSCAN31 SLC30A5 KAT5 IPO4 PRIM2 MXI1 MRPS17 SUPV3L1 GH1 SPACA9 PURB MMP24 JARID2 AK8 UBAC1 ZNF394 ACBD4 USP36 SCNN1G HOMER1 COQ7 SCRT1 CDC20B VTA1 NMBR
KANSL3 SVOP EID2B SULF2 SH3RF3 ODAD1 TAF1C ALKBH2 GEMIN6 TSFM MOK FLVCR2 ASNSD1 ASDURF RCE1 TMEM203 SCRT2 NDOR1 CDK11B ZNF25 CLVS1 MZT2A ATAD3A TRAK2 STRADB
MAFB RND2 RPL27 RIN1 USP8 TMEM237 TANK NOP53 NME1-NME2 NME1 MRPL38 PAK1IP1 C6orf52 TSLIG2 TPT1 UMPS UCHL3 COMMD6 NRAS C1S OSBP2 NDUFAF5 JOSD1 ESF1 DHRS4
RBKS CNEP1R1 BABAM2 NSG2 SLC25A3 PPT2 MIEN1 FASTKD1 TOX4 RPP14 RAB2B HTD2 ZNF20 TSSC4 PES1 CCNT2 PSMD3 COX18 NFATC4 ATP9B ZNF628 PRMT5 LTN1 CHMP7 TGM2
SPOCD1 MAPK8IP3 XRN2 ZNF547 TRAPPC2B SNX10 RFC3 ALS2 TMTC2 ZGPAT POLQ MECR ARFRP1 TMEM217 TBC1D22B TOR2A GRM2 TNFRSF21 MAPK14 GAN TIPE2 SEMA3B HPS5 H4C12 GTF2H1
RNF141 MTERF1 ELF3 SLC2A4 KCNH6 GPKOW CTDP1 RNMT MIMS1 CDADC1 LRP5L KLHDC4 GTF2H2C_2 GTF2H2C SGK1 SCAF11 MYOF PTPRS TIMM22 PPP6R2 ABCA3 MARCHF4 PIP4P1 AARS2 NOB1
FBXL20 UBE2B TAGAP KDM3A CDKL3 C3orf49 TM9SF1 DLK2 TAF2 STK17A SNAPC5 RPS7 AP1G1 TNFAIP1 PSMC4 NUP54 NRTN MFF IFT20 HAO2 EPHB3 DACT3 TRMT10A PGBD5 MTTP
RPS13 PRAC2 BUB1B-PAK6 LONP1 GATAD1 DYNC1I2 CDC73 CATSPERD VCPKMT TIMM13 SCAMP5 GTF3C3 EPB41L4B CHRM4 MED23 TRMT2A RANBP1 STIM1 RBM28 LINGO1 CHLSN TTC31 FAHD2A CCDC142 ZNF491
WDR36 SLC36A1 KAT8 DENR TMEM259 RFT1 CCDC174 UBAP2 SELL RIMKLB NFKBIL1 ATP6V1G2 CDH24 CIMIP5 ZNF335 WDR48 SMG8 SCN11A NDUFAF6 ASCL5 NARS1 KDM5A CCDC77 MED11 EVI5
DHX16 TBC1D15 PDCD7 PARL SDE2 RPL8 UFSP2 EDF1 TPP1 EIF1 ARHGEF17 SYS1 MAP3K13 ANP32E WASHC2C TMEM101 CENPE ADAT1 PLXNA2 GTF2B CFAP263 ZC3H18 MIB2 SLC60A2 CARMIL2
FRA10AC1 SCGB1C2 POLR3E UBA52 ATG7 ZNF805 TMEM82 MYCN ING4 IL18R1 HECA ANKRD53 ZSWIM7 TTC19 SMARCD2 SMN2 SMN1 MRPL44 IFT172 CLPTM1L CCNT1 MCM10 BRAF TMEM198 SH3GL1
RPS3 INSL6 CHPF STMN3 SLX1B SLX1A MVK KLHL7 BOLA2B BOLA2 SHOC1 DCP1A CC2D2A OTUD6B MTIF2 TMEM242 PARP2 CASP10 STX18 DUS4L-BCAP29 DUS4L COG5 BLOC1S5 TMEM147 STEAP1
RPL5 APOA5 GUF1 TTLL11 TAP2 STXBP3 SDC1 STAT6 PSMB4 KCNB1 INPP5K FBXL19 EFCAB14 IMPDH2 FAM76A UBA1 SCAP PSME3 MC5R FOXA1 CLDN1 CDC42EP2 B2M TIMM10B PHB2
NCEH1 ITGB5 ARFIP2 BAIAP2 AQR SCRN2 RUFY4 NUS1 INTS5 BOLA2-SMG1P6 YARS2 COPS4 AIG1 ZNF140 ZBTB20 RAB1A NBEAL1 PCDH1 EIF1AY ABHD16A KLHL12 DUSP13B C19orf53 SNX18 RPS27
RNF224 DYNC2LI1 TFEB SELENOK POT1 MLF2 RAB4B CA11 VEGFA MARCHF7 TACO1 OPA1 NIP7 CWC22 COG8 ZCCHC9 RPLP2 RGPD8 RGPD5 POP7 H4C11 GTF2H2 STAM2 SLC25A26 RECQL4
LRRC14 DNAJB12 COMTD1 STUM RABGEF1 MRPS18C HELQ ZNF304 NDUFS3 KBTBD4 PRPF38A ORC1 CENPB CDC25B IKZF3 STX4 SIVA1 SF3A2 RND3 PLEKHJ1 MRPL16 IRGM FAM156B FAM156A VPS25
OXSR1 EIF2S2 COL1A1 TBCCD1 SCFD1 DNAJB11 FAM53C DIPK1A CDC25C ZFYVE27 NUF2 ELP5 CTDNEP1 SF3A3 ITPR1 CCNH BIRC2 ABHD17A ZNF219 MED30 SPOP PSTK LGALS12 KCTD5 PSMB8
NFKB2 STRAP WDHD1 TNNI2 SOCS4 SEC14L1 PRKRIP1 GRM4 SLC25A21 PSKH1 BNIP1 UCHL5 RO60 GRIA2 ZNF554 USP14 MREG DDX49 COPE MGAT5B CDC42 RPS28 NDUFA7 LTV1 ELOVL5
CRLS1 WNT2B PLEKHM3 MITD1 DOP1A SLC30A9 RUNDC3A PIGU NDUFA6 DCAF1 TTLL4 SELENOM PRDX1 MAML2 HIRIP3 YARS1 STK38L S100PBP ICE1 CNPY2 C9orf72 ZDHHC7 PPCDC CKAP2L CDK5RAP3
ZBBX TVP23B TLCD1 FYRD1 LAMTOR5 FKBPL KATNA1 IGFBP3 ZNF460 PMPCA INSR ENTR1 DLX6 WTAP WIZ STAG1 SOD2 EFHD1 CSMD3 CAMLG AP3B2 ADRA1D LOC110384692 ELOVL2 CDK5RAP1
C4B_2 C4B C4A UBQLN1 RTN4RL1 PPP4R3A GAR1 EDAR CLN5 VNN3P UBE2S STX16 SLC7A6OS PRMT7 DIAPH1 CHD1L VMP1 RBM45 PTRH2 NABP1 LSM2 LRP10 DIAPH3 CNNM2 ASMTL

Factor: TCF25 (TCF25 ribosome quality control complex subunit)
